Organism: Homo sapiens
Source: CellMarker 2.0
Tissue: Corneal endothelium
Condition: normal

Marker genes (4):
- FLT1 (fms related receptor tyrosine kinase 1): reported as VEGFR-1; experiment (PMID 24932088)
- PROM1 (prominin 1): reported as CD133; experiment (PMID 24932088)
- type IV collagen: experiment (PMID 24932088)
- VEGFA (vascular endothelial growth factor A): reported as VEGF; experiment (PMID 24932088)

Cell type: Corneal endothelial cell, Corneal endothelium
Cell Ontology: CL:0000132
Papers: Evaluation of stem cell components in retrocorneal membranes. Journal of Korean medical science 2014 (PMID 24932088)
